# diphthine-ammonia ligase activity

Organism: Rattus norvegicus
Source: Gene Ontology annotations
Aspect: molecular function
Evidence codes: IBA biological aspect of ancestor; IEA electronic annotation; ISO sequence orthology

Catalysis of the reaction: ATP + diphthine + NH4 = ADP + diphthamide + H+ + phosphate.

Genes annotated directly (1):
- Dph6 (diphthamine biosynthesis 6): enables, IEA; IBA; ISO

Identifier: GO:0017178
Parent terms: is a acid-ammonia (or amide) ligase activity
